# Th1 cells

Organism: Homo sapiens
Source: xCell

Signature 1 from IRIS (24):
- CDC123 (cell division cycle 123)
- CHD1L (chromodomain helicase DNA binding protein 1 like)
- CHD4 (chromodomain helicase DNA binding protein 4)
- CSTF1 (cleavage stimulation factor subunit 1)
- CUEDC2 (CUE domain containing 2)
- EIF2B2 (eukaryotic translation initiation factor 2B subunit beta)
- FIBP (FGF1 intracellular binding protein)
- GNLY (granulysin)
- IFNG (interferon gamma)
- LAG3 (lymphocyte activating 3)
- MDC1 (mediator of DNA damage checkpoint 1)
- MNAT1 (MNAT1 component of CDK activating kinase)
- NCAPD3 (non-SMC condensin II complex subunit D3)
- POLD2 (DNA polymerase delta 2, accessory subunit)
- PPM1G (protein phosphatase, Mg2+/Mn2+ dependent 1G)
- R3HDM1 (R3H domain containing 1)
- RUVBL2 (RuvB like AAA ATPase 2)
- SLAMF1 (signaling lymphocytic activation molecule family member 1)
- SNRPC (small nuclear ribonucleoprotein polypeptide C)
- TACO1 (translational activator of cytochrome c oxidase I)
- THOP1 (thimet oligopeptidase 1)
- TMEM39B (transmembrane protein 39B)
- TRIM28 (tripartite motif containing 28)
- UBAP2 (ubiquitin associated protein 2)

Signature 2 from IRIS (10):
UBAP2, TACO1, SNRPC, CUEDC2, LAG3, GNLY, TMEM39B, RUVBL2, IFNG, NCAPD3

Signature 3 from IRIS (17):
- ZBTB32 (zinc finger and BTB domain containing 32)
- SNRPC (small nuclear ribonucleoprotein polypeptide C)
- WRAP53 (WD repeat containing antisense to TP53)
- PKMYT1 (protein kinase, membrane associated tyrosine/threonine 1)
- CUEDC2 (CUE domain containing 2)
- COX10 (cytochrome c oxidase assembly factor heme A:farnesyltransferase COX10)
- KIF20A (kinesin family member 20A)
- WDR18 (WD repeat domain 18)
- TTLL5 (tubulin tyrosine ligase like 5)
- PTTG1 (PTTG1 regulator of sister chromatid separation, securin)
- RNPS1 (RNA binding protein with serine rich domain 1)
- HTRA2 (HtrA serine peptidase 2)
- NUP205 (nucleoporin 205)
- PSMD3 (proteasome 26S subunit, non-ATPase 3)
- IFNG (interferon gamma)
- LAG3 (lymphocyte activating 3)
- EIF2B2 (eukaryotic translation initiation factor 2B subunit beta)
